Organism: Homo sapiens
Source: Gene Ontology annotations
Aspect: molecular function
Evidence codes: IDA direct assay; IEA electronic annotation; ISS sequence or structural similarity

Genes annotated directly (5):
- AKT1 (AKT serine/threonine kinase 1): enables, IDA PMID:21177249
- ARMH4 (armadillo like helical domain containing 4): enables, ISS
- NCKAP1L (NCK associated protein 1 like): enables, IDA PMID:32647003
- RPL23A (ribosomal protein L23a): enables, ISS; IEA
- SIRT6 (sirtuin 6): enables, ISS; IEA

GO term: TORC2 complex binding
Binding to a TORC2 complex.
Identifier: GO:1904841
Synonyms: rapamycin and nutrient-insensitive TOR complex binding; TOR complex 2 binding; TORC 2 complex binding; TORC2 binding
Parent terms: is a protein-containing complex binding
